Organism: Macaca mulatta
Source: Gene Ontology annotations
Aspect: cellular component
Evidence codes: IEA electronic annotation

Genes annotated directly (3):
- SELP (selectin P): located in, IEA
- SNCA (synuclein alpha): colocalizes with, IEA
- SPARC (secreted protein acidic and cysteine rich): located in, IEA

GO term: platelet alpha granule membrane
The lipid bilayer surrounding the platelet alpha granule.
Identifier: GO:0031092
Synonyms: platelet alpha-granule membrane
Parent terms: is a secretory granule membrane; part of platelet alpha granule
